Gene list: intermediate muscle fiber
Species: Homo sapiens
Database: Harmonizome dataset TISSUES Text-mining Tissue Protein Expression Evidence Scores
Description: Muscle fibers having characteristics intermediate between red and white muscle fibers. (BRENDA Tissue and Enzyme Source Ontology, BTO_0002321)
Set type: tissue
Association: protein-tissue associations from automated text-mining of biomedical literature
Measurement: association by text-mining

Genes (7):
ZFPM1, IVD, PYGB, PYGL, PYGM, TNNT2, DNAH8
